# Char syndrome

Organism: Mus musculus
Source: Alliance of Genome Resources disease annotations
Evidence codes: IEA electronic annotation; TAS traceable author statement

A patent ductus arteriosus with facial dysmorphism and abnormal fifth digits.

Associated genes (1):
- Tfap2b (transcription factor AP-2 beta): implicated, TAS (Tfap2b<tm1Rbu>) PMID:21829553 | implicated via orthology, IEA based on TFAP2B (Hsa)

Identifier: DOID:0060563
Synonyms: CHAR; Patent Ductus Arteriosus With Facial Dysmorphism And Abnormal Fifth Digits
Parent terms: is a patent ductus arteriosus; is a syndrome; is a Multiple Abnormalities
